transcriptional activator activity, RNA polymerase II transcription regulatory region sequence-specific binding (GO:0001228)
Drosophila melanogaster, FlyEnrichr library GO Molecular Function 2018

Set type: genes annotated to a Gene Ontology molecular function

Genes (92):
tgo GATAd B-H2 Paris akirin Su(H) CG14710 FoxK Pph13 srp sima CG2129 vvl E2f1 TBPH CG6689 so ftz Pdp1 gt kay Ubx Bap60 pnr nub
nau Camta CG12769 kn Adf1 Eip74EF trh bs CG7786 B-H1 usp da cocoon onecut Dfd foxo Sry-delta GATAe Optix Ptx1 pdm2 Myb dmrt93B CG4374 repo
Mrtf CG15269 dsx Dif apt Scr Hr38 Ssdp Hand dmrt99B ftz-f1 dl oc vis retn sage EcR opa pnt sc Antp Rel Atf-2 btn CHES-1-like
sens abd-A CG43689 pan dmrt11E achi CG10462 ci Cf2 Mef2 gcm Six4 grn gcm2 sim SREBP Stat92E
